# MBNL2 (muscleblind like splicing regulator 2)

Organism: Homo sapiens
Source: ChEA3 tissue library, prostate
Content: genes co-expressed with the factor in samples of this tissue

Co-expressed genes (299):
UBE3AP2, KB-1396H2.2, NPFFR2, QRSL1P1, MID1, C2orf69P1, CLEC7A, AP004289.1, OR52E4, FMR1NB, C1GALT1P3, NFYAP1, OR52Q1P, TMEM207, WASHC5, UGT1A10, CT45A6, PKIB, LIMS1, VPS13B, RP11-32A1.2, RAC1P3, OXR1, TSBP1, STS,
PNMA5, RBM20, AP004289.2, CDH10, PHF3, PPEF1, MTREX, AC018442.1, ASTN1, CT45A5, RFX6, OR52E7P, NSMCE2, SQLE, OR56A4, OR52E5, BTBD3, RGS22, CDK17, USP9X, OR56A1, OR11J5P, GRIK4, RP11-548K12.13, AP004290.1,
OR52E8, ARHGAP18, OR52B5P, OR52T1P, PIBF1, RP11-337C18.4, NET1, PLPPR1, ATP8B5P, OR8B8, NPM1P21, SYCP2, LRP12, OR56A5, RP11-299H22.3, STK3, DNAH8, OR52N4, DENND4A, SPATS2L, COX6C, TRPM6, GCSAM, SPATA31C2, MEGF11,
MPP7, OR52N1, SPINK5, POF1B, OR8B3, POP1, ARHGAP28, RICTOR, UGGT2, SPESP1, CFAP69, RP1-272E8.2, UGT1A13P, RP11-115A14.1, OR8D1, TENM2, CTD-2262B20.1, THSD7B, NXPE1, RP11-1082L8.1, RP11-345K9.3, MTATP6P31, RP11-1E11.2, FERRY3, RP11-198M15.1,
UBR5, RP5-1121H13.1, OLFM5P, RP11-44N12.4, RP11-959I15.1, HTR2A, TRIM22, CCSER2, NARS1P2, ICE1, OR8B4, RP11-382A20.1, DPP8, RP11-560A7.1, MAP4K3, RBM26, DCSTAMP, CD24, ACSM1, TMEM87A, SLC10A5, GNAL, POLR2K, TRGC2, SPATA31D1,
ASPH, FAS, REXO2, UGT8, RIMBP3B, OR8B12, STARD8, PPIAP24, DNAJC3, HACE1, ATG5, CTD-2571E19.3, ZNF560, OR52N2, OR52U1P, KCNS2, MLLT10, BMI1P1, NR3C1, DEFB125, DYNLT3, PARP14, BST2, WDR41, IFT57,
APC, CEP350, RIDA, MORC1, PPP4R3B, RNF19A, AC078899.3, ODF1, CADPS2, UGT2B27P, GFPT1, CCT7P2, MAPK9, TTC17, MX2, SAMD9, RB1CC1, MFSD6, SLITRK2, OR51B3P, ATG3, NIPAL2, CPLANE1, SDCBPP2, CFAP53P1,
ZNF700, OR8D2, NCOA3, RP11-497J7.4, XDH, MTCO3P31, ARHGAP42, FTO, C8orf34, PLCB1, PABPC1P6, ATP2B3, RGPD4, CRYBB2, SLC16A2, PDE11A, TRIP12, FSTL1, ARHGAP21, MED30, SAMD9L, RP11-417J1.3, POLK, SPEF2, TASP1,
PTH2R, CPA6, AL022344.2, EMP2, DYRK2, UBQLNL, OR52E6, RIGI, GOLGA8CP, ZNF486, AFTPH, DOCK9, SRFBP1, SP100, MITF, SPAG1, SOS1, HIBCH, UBR3, ATP11C, AC112198.1, MTCYBP20, LDHAL6CP, OFD1, RPL7P31,
RNF170, GPNMB, RP3-359N14.1, RP11-747I9.1, CYSLTR1, VPS13C, PRNT, RP11-424I3.1, JAG1, ZNF704, NAV3, TTC39CP1, RAPGEF6, MRPL57P7, CCSER1, NAMPTP1, OR52D1, SOD2, UGT1A9, WAPL, LRTM3, HSPD1P15, CWH43, RP11-231N9.1, ATL2,
BMPR1A, EDA2R, IFIH1, HS6ST3, CT45A1, PDZD9, PAPOLG, NIPBL, AP3B1, CHRM3, USP47, ZNF440, EIF2S3B, MIB1, RP6-22P16.1, MX1, DDX43P1, RNF145, OR4A14P, RORB, NAA11, DNTTIP2, THUMPD2, ZNF880, TMCC1P1,
HMX1, GABPB1, UTY, GOLPH3, TERF1, THOC1, CACNB4, KIAA1217, SPATA31D5P, B3GALNT2P1, MROH2B, TLR3, RSAD2, SPTBN1, RNF139, MARK2P4, RP13-238N7.2, ASB3, RP11-553P9.1, PMP2, SPATA31D4, RPL7P23, DDX60, CFAP54
